# Werner syndrome

Organism: Homo sapiens
Source: Rat Genome Database disease ontology annotations
Evidence codes: EXP inferred from experiment; IAGP association of genotype and phenotype; ISO sequence orthology; ISS sequence or structural similarity

A progeroid syndrome characterized by premature aging and age-related phenotypes such as atherosclerosis, arteriosclerosis, cataracts, osteoporosis, soft tissue calcification, premature thinning, graying, and loss of hair, as well as a high incidence of some types of cancers and that has material basis in mutations in the WRN gene, on chromosome 8.

Genes annotated directly (4):
- LMNA (lamin A/C): IAGP PMID:12927431
- PTPN11 (protein tyrosine phosphatase non-receptor type 11): IAGP from ClinVar PMID:25741868
- HIF1A (hypoxia inducible factor 1 subunit alpha): treatment, ISO PMID:19741171
- WRN (WRN RecQ like helicase): EXP from CTD PMID:21267443; IAGP from ClinVar; IAGP from OMIM; 26 more

Identifier: DOID:5688
Synonyms: adult premature ageing syndrome; adult premature aging syndrome; adult progeria; Werner's syndrome; Werners syndrome; WRN
Parent terms: is a autosomal recessive disease; is a progeroid syndrome; is a Premature Aging; is a DNA Repair-Deficiency Disorders
